Organism: Drosophila melanogaster
Source: Gene Ontology annotations
Aspect: biological process
Evidence codes: IEA electronic annotation; IMP mutant phenotype

Genes annotated directly (2):
- Arr1 (Arrestin 1): involved in, IMP PMID:15627264; IEA
- Arr2 (Arrestin 2): involved in, IMP PMID:15627264; IEA

Further genes annotated to more specific terms (2):
CG32683 krz

GO term: desensitization of G protein-coupled receptor signaling pathway
The process that stops, prevents, or reduces the frequency, rate or extent of G protein-coupled receptor signaling pathway after prolonged stimulation with an agonist of the pathway.
Identifier: GO:0002029
Synonyms: desensitisation of G-protein coupled receptor protein signalling pathway; desensitization of G-protein coupled receptor protein signaling pathway
Parent terms: is a negative adaptation of signaling pathway; is a negative regulation of G protein-coupled receptor signaling pathway
Child terms with annotated genes: G protein-coupled receptor internalization (4)
